Metabolite levels
Homo sapiens, Harmonizome dataset GWAS Catalog SNP-Phenotype Associations

The quantification of some metabolite.. This is an annotation class for metabolite measurements where the exact metabolite measurements are unknown. Do not annotate to this class. (Experimental Factor Ontology, EFO_0004725)

Link: https://www.ebi.ac.uk/gwas/search?query=Metabolite levels
Set type: phenotype
Association: gene-phenotype associations by manual GWAS curation
Measurement: genetic association by data aggregation from genome-wide association and other genetic association studies

Genes (57):
TMEM258, FADS1, LOC102724766, ACADS, PYROXD2, HECTD4, ACADL, CPS1, SERPINA1, APOC1, PNPLA3, TXNL4B, SPRYD4, AQP9, PPID, CYP4F2, SLC1A4, HMGCR, ZPR1, PSRC1, GCK, GCKR, G6PC2, LOC101929118, ABCB11,
REV3L, SLCO1B1, PON1, DOCK7, PHGDH, PHF23, SLC14A2, APOB, KLKB1, ACE, HOGA1, LDLR, TM4SF5, ALMS1, MTNR1B, MYO1E, ABCA1, SLC6A12, GALNT2, LOC157273, DMGDH, ANKRD30A, ELOVL2, RSPO3, PRKN,
GPC5, ATP2B2, SV2B, FGF12, RBFOX1, AGXT2, ALDH1L1-AS2
